# tRNA export from nucleus

Organism: Schizosaccharomyces pombe
Source: Gene Ontology annotations
Aspect: biological process
Evidence codes: EXP inferred from experiment; IBA biological aspect of ancestor; IEA electronic annotation; NAS non-traceable author statement

The directed movement of tRNA from the nucleus to the cytoplasm.

Genes annotated directly (4):
- mex67 (nucleoporin Mex67): involved in, NAS
- los1 (karyopherin exportin-T Los1): involved in, EXP PMID:19680239; IEA
- acr1 (RNA polymerase I upstream activation factor complex subunit Acr1): involved in, NAS
- ppk3 (protein kinase domain and HEAT repeat protein Ppk3): involved in, IBA

Identifier: GO:0006409
Synonyms: tRNA export from cell nucleus; tRNA export out of nucleus; tRNA transport from nucleus to cytoplasm; tRNA-nucleus export
Parent terms: is a RNA export from nucleus; is a tRNA transport
Child terms with annotated genes: tRNA re-export from nucleus (1)
